Organism: Homo sapiens
Source: Harmonizome dataset DisGeNET Gene-Disease Associations
Set type: disease
Association: gene-disease associations curated from genetic association studies
Measurement: genetic association by data aggregation from genome-wide association and other genetic association studies

Genes (7):
ADAM17, CCL2, FCGR3A, MIF, MYD88, NOS2, TLR9

Gene set: Acute Malaria
Link: https://www.disgenet.org/browser/0/1/0/C2930826
